Organism: Homo sapiens
Source: LncTarD

Positively regulated targets (1):
- STAT1 (signal transducer and activator of transcription 1): Pancreatic beta cell inflammation, interact with protein, inflammatory response(+); PMID 32284404

Regulator (lncRNA or gene): Lnc13
